Organism: Xenopus tropicalis
Source: Xenbase phenotype annotations

Genes whose perturbation gives this phenotype (1):
- cyp21a2 (cytochrome P450 family 21 subfamily A member 2, gene 1): CRISPR PMID:36301177

Phenotype: delayed embryo development
Delayed embryo development.
Identifier: XPO:0131754
